prolonged QT interval
Mus musculus, Mouse Genome Informatics, Mammalian Phenotype annotations of single-gene genotypes

increase in the length of time required for ventricular depolarization and repolarization to occur, usually as a result of increased repolarization time, and is measured from the beginning of the QRS complex to the end of the T wave

Identifier: MP:0003233
Synonyms: increased QT interval; widened QT interval
Parent terms: is a abnormal QT interval

Genes whose perturbation gives this phenotype (57):
- Ank2 (ankyrin 2, brain): Ank2<em1Melr>/Ank2<em1Melr> PMID:37182735
- Ap1s3 (adaptor-related protein complex AP-1, sigma 3): Ap1s3<em1(IMPC)Bay>/Ap1s3<em1(IMPC)Bay>
- Btnl4 (butyrophilin-like 4): Btnl4<em1(IMPC)Tcp>/Btnl4<em1(IMPC)Tcp>
- Calm1 (calmodulin 1): Calm1<em1Allg>/Calm1<+> PMID:37589122
- Cap2 (cyclase associated actin cytoskeleton regulatory protein 2): Cap2<tm1b(EUCOMM)Wtsi>/Cap2<+>; Cap2<tm1a(EUCOMM)Wtsi>/Cap2<tm1a(EUCOMM)Wtsi> PMID:26616005; Cap2<tm1e(EUCOMM)Wtsi>/Cap2<tm1e(EUCOMM)Wtsi> PMID:22945801
- Cct3 (chaperonin containing TCP1 subunit 3): Cct3<em1(IMPC)Tcp>/Cct3<+>
- Clcf1 (cardiotrophin-like cytokine factor 1): Clcf1<tm1.1(KOMP)Vlcg>/Clcf1<+>
- Col6a3 (collagen, type VI, alpha 3): Col6a3<em1(IMPC)Tcp>/Col6a3<em1(IMPC)Tcp>
- Dennd5b (DENN domain containing 5B): Dennd5b<em1(IMPC)Tcp>/Dennd5b<em1(IMPC)Tcp>
- Esrrg (estrogen-related receptor gamma): Esrrg<tm1Rev>/Esrrg<tm1Rev> PMID:17618853
- Fam13b (family with sequence similarity 13, member B): Fam13b<tm1a(EUCOMM)Wtsi>/Fam13b<tm1a(EUCOMM)Wtsi> PMID:38094680
- Fcgr3 (Fc receptor, IgG, low affinity III): Fcgr3<tm1b(EUCOMM)Hmgu>/Fcgr3<tm1b(EUCOMM)Hmgu>
- Gatm (glycine amidinotransferase (L-arginine:glycine amidinotransferase)): Gatm<tm1b(KOMP)Wtsi>/Gatm<tm1b(KOMP)Wtsi>
- Gja1 (gap junction protein, alpha 1): Gja1<tm4Kwi>/Gja1<tm4Kwi> PMID:15282340
- Gja5 (gap junction protein, alpha 5): Gja5<tm1Paul>/Gja5<tm1Paul> PMID:9501069; Gja5<tm1Kwi>/Gja5<tm1Kwi> PMID:9501070
- Gt(ROSA)26Sor (gene trap ROSA 26, Philippe Soriano): Gt(ROSA)26Sor<tm1(H1/tetO-RNAi:Fxn)Dhg>/Gt(ROSA)26Sor<+> PMID:29257745
- Hcn3 (hyperpolarization-activated, cyclic nucleotide-gated K+ 3): Hcn3<tm1.1Biel>/Hcn3<tm1.1Biel> PMID:21903939
- hlb431: hlb431/?
- hlb516: hlb516/?
- hlb566: hlb566/?
- Hopx (HOP homeobox): Hopx<tm1.1Joe>/Hopx<tm1.1Joe> PMID:15790958
- Iah1 (isoamyl acetate-hydrolyzing esterase 1 homolog): Iah1<tm1b(EUCOMM)Hmgu>/Iah1<tm1b(EUCOMM)Hmgu>
- Kcne1 (potassium voltage-gated channel, Isk-related subfamily, member 1): Kcne1<tm1Sfh>/Kcne1<tm1Sfh> PMID:11438691
- Kcne3 (potassium voltage-gated channel, Isk-related subfamily, gene 3): Kcne3<tm1Gwab>/Kcne3<tm1Gwab> PMID:24225147
- Kcne4 (potassium voltage-gated channel, Isk-related subfamily, gene 4): Kcne4<tm1Gwab>/Kcne4<tm1Gwab> PMID:26399785
- Kcnq1 (potassium voltage-gated channel, subfamily Q, member 1): Kcnq1<tm2Kpfe>/Kcnq1<tm2Kpfe> PMID:15498462; Kcnq1<tm3Kpfe>/Kcnq1<tm3Kpfe> PMID:15498462; Kcnq1<tm3Kpfe>/Kcnq1<+> PMID:15498462; 1 more
- Klf16 (Kruppel-like transcription factor 16): Klf16<em1(IMPC)J>/Klf16<+>
- Klhl29 (kelch-like 29): Klhl29<tm1b(EUCOMM)Hmgu>/Klhl29<+>
- Lmod2 (leiomodin 2 (cardiac)): Lmod2<Tn(pb-Act-RFP)1.1Zhu>/Lmod2<Tn(pb-Act-RFP)1.1Zhu> PMID:27274810
- Mecp2 (methyl CpG binding protein 2): Mecp2<tm1.1Irsf>/Y PMID:25634563; Mecp2<tm1.1Irsf>/Mecp2<+> PMID:25634563; Mecp2<tm2Bird>/Y PMID:28159985
- Mir1a-1 (microRNA 1a-1): Mir1a-1<tm1Dsr>/Mir1a-1<tm1Dsr> PMID:24252873
- Mmp13 (matrix metallopeptidase 13): Mmp13<em1(IMPC)Ccpcz>/Mmp13<em1(IMPC)Ccpcz>
- Mob1a (MOB kinase activator 1A): Mob1a<em1(IMPC)Bay>/Mob1a<+>
- Mto1 (mitochondrial tRNA translation optimization 1): Mto1<Gt(G019A03)Wrst>/Mto1<Gt(G019A03)Wrst> PMID:25506927
- Nos1ap (nitric oxide synthase 1 (neuronal) adaptor protein): Nos1ap<tm1Tsso>/Nos1ap<tm1Tsso> PMID:27170476
- Ntf5 (neurotrophin 5): Ntf5<tm1b(EUCOMM)Hmgu>/Ntf5<tm1b(EUCOMM)Hmgu>
- Pla2g10 (phospholipase A2, group X): Pla2g10<tm1b(EUCOMM)Hmgu>/Pla2g10<tm1b(EUCOMM)Hmgu>
- Rbm20 (RNA binding motif protein 20): Rbm20<em1Hide>/Rbm20<em1Hide> PMID:33110103; Rbm20<em3Hide>/Rbm20<em3Hide> PMID:33110103
- Rxfp2 (relaxin/insulin-like family peptide receptor 2): Rxfp2<tm1b(EUCOMM)Wtsi>/Rxfp2<tm1b(EUCOMM)Wtsi>
- Scn1a (sodium channel, voltage-gated, type I, alpha): Scn1a<tm1.1Kzy>/Scn1a<+> PMID:24155976
- Scn5a (sodium channel, voltage-gated, type V, alpha): Scn5a<tm1Pec>/Scn5a<+> PMID:11533705; Scn5a<tm1Agrc>/Scn5a<+> PMID:15809371; Scn5a<tm1Care>/Scn5a<+> PMID:17145985; 2 more
- Sh3tc1 (SH3 domain and tetratricopeptide repeats 1): Sh3tc1<tm1b(EUCOMM)Hmgu>/Sh3tc1<tm1b(EUCOMM)Hmgu>
- Slc18a2 (solute carrier family 18 (vesicular monoamine), member 2): Slc18a2<tm1Uhl>/Slc18a2<+> PMID:10521591
- Srsf5 (serine and arginine-rich splicing factor 5): Srsf5<em1Nju>/Srsf5<em1Nju> PMID:34622152
- Ssh2 (slingshot protein phosphatase 2): Ssh2<em1(IMPC)J>/Ssh2<em1(IMPC)J>
- Sun5 (Sad1 and UNC84 domain containing 5): Sun5<em1(IMPC)Mbp>/Sun5<em1(IMPC)Mbp>
- Syne1 (spectrin repeat containing, nuclear envelope 1): Syne1<tm1.1Mcn>/Syne1<tm1.1Mcn> PMID:19008300
- Thra (thyroid hormone receptor alpha): Thra<tm1Ven>/Thra<tm1Ven> PMID:9430637
- Tmem60 (transmembrane protein 60): Tmem60<em1(IMPC)Ccpcz>/Tmem60<em1(IMPC)Ccpcz>
- Tnf (tumor necrosis factor): Tnf<tm2Gkl>/Tnf<+> PMID:29618659
- Tnnt2 (troponin T2, cardiac): Tnnt2<tm2Mmto>/Tnnt2<tm2Mmto> PMID:17556660; Tnnt2<tm2Mmto>/Tnnt2<+> PMID:17556660
- Topors (topoisomerase I binding, arginine/serine-rich): Topors<em1(IMPC)J>/Topors<em1(IMPC)J>
- Vegfa (vascular endothelial growth factor A): Vegfa<tm1Pec>/Vegfa<tm1Pec> PMID:10229225
- Xirp1 (xin actin-binding repeat containing 1): Xirp1<tm1Jl>/Xirp1<tm1Jl> PMID:17766470
- Xirp2 (xin actin-binding repeat containing 2): Xirp2<tm1Jl>/Xirp2<tm1Jl> PMID:29306897
- Ypel2 (yippee like 2): Ypel2<em1(IMPC)Tcp>/Ypel2<em1(IMPC)Tcp>
- Zfp804a (zinc finger protein 804A): Zfp804a<em1(IMPC)Tcp>/Zfp804a<em1(IMPC)Tcp>
